# regulation of D-erythro-sphingosine kinase activity (GO:1900022)

Organism: Homo sapiens
Source: miEAA, GO Annotations indirect mature

microRNAs (67):
hsa-let-7g-5p, hsa-miR-4659a-5p, hsa-miR-7159-3p, hsa-miR-505-3p, hsa-miR-17-5p, hsa-miR-96-5p, hsa-miR-423-3p, hsa-miR-4457, hsa-miR-4328, hsa-miR-24-3p, hsa-miR-361-3p, hsa-miR-125b-5p, hsa-miR-125a-5p, hsa-miR-4763-3p, hsa-miR-6888-5p, hsa-miR-92a-3p, hsa-miR-6516-5p, hsa-miR-106b-5p, hsa-miR-421, hsa-miR-4731-3p, hsa-miR-186-5p, hsa-let-7b-5p, hsa-miR-18a-5p, hsa-miR-30e-5p, hsa-miR-25-3p,
hsa-miR-296-3p, hsa-miR-4441, hsa-miR-197-3p, hsa-miR-93-5p, hsa-miR-26b-5p, hsa-miR-30c-5p, hsa-miR-4736, hsa-miR-4776-3p, hsa-miR-93-3p, hsa-miR-4801, hsa-miR-3150b-3p, hsa-miR-665, hsa-miR-340-3p, hsa-miR-23b-3p, hsa-miR-221-3p, hsa-miR-100-5p, hsa-miR-7150, hsa-miR-339-5p, hsa-miR-501-5p, hsa-miR-877-5p, hsa-miR-4482-3p, hsa-miR-497-5p, hsa-miR-615-3p, hsa-miR-4784, hsa-miR-484,
hsa-miR-652-3p, hsa-miR-6840-3p, hsa-miR-30a-5p, hsa-miR-5590-5p, hsa-miR-1226-3p, hsa-miR-16-5p, hsa-miR-324-3p, hsa-miR-4659b-5p, hsa-miR-765, hsa-miR-1260b, hsa-miR-5186, hsa-miR-185-5p, hsa-miR-6499-3p, hsa-miR-15b-5p, hsa-miR-1207-5p, hsa-miR-455-3p, hsa-miR-6732-5p
